peptidyl-lysine glutarylation
Danio rerio, Gene Ontology annotations

The glutarylation of a lysine residue in a protein.

Identifier: GO:0106227
Parent terms: is a protein acylation
Aspect: biological process
Evidence codes: ISS sequence or structural similarity

Genes annotated directly (1):
- kat2a (lysine acetyltransferase 2A): involved in, ISS
